Organism: Homo sapiens
Source: miEAA, miRBase Seed family mature

microRNAs (1):
- hsa-miR-491-3p

microRNA set: UUAUGCA
